GO term: positive regulation of protein processing in phagocytic vesicle
Species: Homo sapiens
Database: Gene Ontology annotations
Description: Any process that activates or increases the frequency, rate or extent of protein processing in phagocytic vesicle.
Identifier: GO:1903923
Synonyms: positive regulation of protein maturation by peptide bond cleavage in phagocytic vesicle; positive regulation of protein maturation by peptide bond cleavage in phagosome; positive regulation of protein maturation by peptide bond hydrolysis in phagocytic vesicle; positive regulation of protein maturation by peptide bond hydrolysis in phagosome; positive regulation of protein processing in phagosome; up regulation of protein maturation by peptide bond cleavage in phagocytic vesicle
Parent terms: is a positive regulation of protein processing; is a regulation of protein processing in phagocytic vesicle
Regulates: positively regulates protein processing in phagocytic vesicle
Aspect: biological process
Evidence codes: IEA electronic annotation; ISS sequence or structural similarity

Genes annotated directly (2):
- GSN (gelsolin): involved in, ISS (has input collagen type I trimer); IEA
- MYH9 (myosin heavy chain 9): involved in, ISS (has input collagen type I trimer); IEA
